Organism: Danio rerio
Source: Alliance of Genome Resources disease annotations
Evidence codes: IEA electronic annotation; TAS traceable author statement

Associated genes (10):
- bmp1a (bone morphogenetic protein 1a): implicated, TAS (tp34) PMID:31383797; TAS (sa2416) PMID:28884682
- ccdc134 (coiled-coil domain containing 134): implicated via orthology, IEA based on CCDC134 (Hsa)
- col1a1a (collagen, type I, alpha 1a): implicated, TAS (dmh14) PMID:30082390; TAS (dc124) PMID:29665086; TAS (dc124) PMID:14623232; 4 more | implicated via orthology, IEA based on COL1A1 (Hsa); IEA based on COL1A1 (Hsa), Col1a1 (Mmu)
- col1a1b (collagen, type I, alpha 1b): implicated, TAS (dmh29) PMID:30082390 | implicated via orthology, IEA based on COL1A1 (Hsa), Col1a1 (Mmu); IEA based on COL1A1 (Hsa)
- col1a2 (collagen, type I, alpha 2): implicated, TAS (dmh15) PMID:30082390 | implicated via orthology, IEA based on COL1A2 (Hsa), Col1a2 (Mmu)
- phldb1a (pleckstrin homology-like domain, family B, member 1a): implicated via orthology, IEA based on PHLDB1 (Hsa)
- phldb1b (pleckstrin homology-like domain, family B, member 1b): implicated via orthology, IEA based on PHLDB1 (Hsa)
- smad4a (SMAD family member 4a): implicated via orthology, IEA based on Smad4 (Mmu)
- smad4b (SMAD family member 4b): implicated via orthology, IEA based on Smad4 (Mmu)
- smpd3 (sphingomyelin phosphodiesterase 3): implicated via orthology, IEA based on Smpd3 (Mmu)

Further genes annotated to more specific terms (28):
ppib creb3l1 p4hb ano5b mbtps2 crtap kdelr2a serpinh1a serpinh1b fkbp10a ano5a p3h1 lrp5 plod2 tent5aa serpinf1 tmem38b ifitm5 suco sparc sec24d kdelr2b wnt1 mesd bmp1b
sp7 tent5ab fkbp10b

Disease: osteogenesis imperfecta
An osteochondrodysplasia that has material basis in a deficiency in type-I collagen which results in brittle bones and defective connective tissue.
Identifier: DOID:12347
Synonyms: brittle bone disease; Fragilitas Ossium; Lobstein's Disease; Lobstein's syndrome; Lobstein Disease; Lobsteins Disease
Parent terms: is a osteochondrodysplasia; is a collagen disease
Child terms with annotated genes: Bruck syndrome (1); Cole-Carpenter syndrome (2); osteoporosis-pseudoglioma syndrome (1); osteogenesis imperfecta type 1 (2); osteogenesis imperfecta type 8 (1); osteogenesis imperfecta type 7 (1); osteogenesis imperfecta type 17 (1); osteogenesis imperfecta type 3 (4); osteogenesis imperfecta type 4 (3); osteogenesis imperfecta type 2 (4); osteogenesis imperfecta type 13 (2); osteogenesis imperfecta type 14 (1); osteogenesis imperfecta type 5 (2); osteogenesis imperfecta type 16 (1); osteogenesis imperfecta type 10 (2); osteogenesis imperfecta type 15 (1); osteogenesis imperfecta type 12 (1); osteogenesis imperfecta type 9 (1); osteogenesis imperfecta type 6 (1); osteogenesis imperfecta type 11 (2); gnathodiaphyseal dysplasia (2); osteogenesis imperfecta type 19 (1); osteogenesis imperfecta type 18 (2); osteogenesis imperfecta type 20 (1); osteogenesis imperfecta type 21 (2)
